Organism: Homo sapiens
Source: Probes & Drugs

Targets (11):
- ALDH1A1 (aldehyde dehydrogenase 1 family member A1): biochemical pActivity 4.4
- CSNK1D (casein kinase 1 delta): biochemical pActivity 5.0
- CYP1A2 (cytochrome P450 family 1 subfamily A member 2): biochemical pActivity 5.2
- CYP2C19 (cytochrome P450 family 2 subfamily C member 19): biochemical pActivity 5.35
- EGFR (epidermal growth factor receptor): biochemical pActivity 5.57
- HSD17B10 (hydroxysteroid 17-beta dehydrogenase 10): biochemical pActivity 4.6
- KDM4E (lysine demethylase 4E): biochemical pActivity 4.4
- PI4K2A (phosphatidylinositol 4-kinase type 2 alpha): biochemical pActivity 4.88
- PI4K2B (phosphatidylinositol 4-kinase type 2 beta): biochemical pActivity 4.88
- PI4KA (phosphatidylinositol 4-kinase alpha): biochemical pActivity 4.88
- PI4KB (phosphatidylinositol 4-kinase beta): biochemical pActivity 4.88

Compound: PP 3
